Organism: Homo sapiens
Source: Harmonizome dataset PFOCR Pathway Figure Associations 2024
Set type: pathway
Association: protein-pathway associations extracted from figures in published literature
Measurement: association by literature curation

Genes (7):
AGO3 AGO4 DROSHA AGO2 AGO1 DGCR8 CCR4

Gene list: PMC3069496__F1
miRNA biogenesis pathway (Pathway Figure Optical Character Recognition, )
Study: PMC3069496
Link: https://pfocr.wikipathways.org/figures/PMC3069496__F1.html
